supramolecular fiber organization
Homo sapiens, Gene Ontology annotations

A process that is carried out at the cellular level which results in the assembly, arrangement of constituent parts, or disassembly of a supramolecular fiber, a polymer consisting of an indefinite number of protein or protein complex subunits that have polymerised to form a fiber-shaped structure.

Identifier: GO:0097435
Parent terms: is a cellular component organization
Child terms with annotated genes: actin filament organization (275); microtubule depolymerization (17); myofibril assembly (63); myosin filament organization (4); cytoplasmic microtubule organization (65); intermediate filament organization (77); microtubule polymerization (48); elastic fiber assembly (11); microfibril assembly (1); fibronectin fibril organization (2); amyloid fibril formation (29)
Aspect: biological process
Further genes annotated only to more specific terms: 531
Evidence codes: IBA biological aspect of ancestor; IC inferred by curator; IDA direct assay; IEA electronic annotation; IMP mutant phenotype; TAS traceable author statement

Genes annotated directly (22):
- XRCC2 (X-ray repair cross complementing 2): involved in, IDA PMID:37344587
- RAD51B (RAD51 paralog B): involved in, IDA PMID:37344587
- THSD4 (thrombospondin type 1 domain containing 4): involved in, IEA
- FKBP1A (FKBP prolyl isomerase 1A): involved in, IDA PMID:18346205
- RAD51C (RAD51 paralog C): involved in, IDA PMID:37344587
- LTBP2 (latent transforming growth factor beta binding protein 2): acts upstream of or within, IMP PMID:24908666 | involved in, IBA
- SNCA (synuclein alpha): involved in, TAS PMID:21320589
- ACTN1 (actinin alpha 1): involved in, IEA
- CST3 (cystatin C): involved in, IMP PMID:18026102
- MAPT (microtubule associated protein tau): involved in, IMP PMID:14769047; IDA PMID:15654759
- COL3A1 (collagen type III alpha 1 chain): involved in, IMP PMID:14970208
- ADAMTS3 (ADAM metallopeptidase with thrombospondin type 1 motif 3): involved in, IC PMID:11408482
- BAX (BCL2 associated X, apoptosis regulator): involved in, IDA PMID:31690630
- HSP90AB1 (heat shock protein 90 alpha family class B member 1): involved in, IMP PMID:24466266
- ACTN2 (actinin alpha 2): involved in, IEA
- MT-RNR2 (mitochondrially encoded 16S RNA): involved in, IDA PMID:31690630; IDA PMID:33106313
- B4GALT7 (beta-1,4-galactosyltransferase 7): involved in, IMP PMID:16583246
- BID (BH3 interacting domain death agonist): involved in, IDA PMID:33106313
- RAD51D (RAD51 paralog D): involved in, IDA PMID:37344587
- MFAP4 (microfibril associated protein 4): involved in, IDA PMID:22355679
- COL5A1 (collagen type V alpha 1 chain): involved in, IMP PMID:14970208
- BASP1 (brain abundant membrane attached signal protein 1): involved in, IDA PMID:32750402

Complexes and other annotated entities (1):
- BCDX2 complex: involved in, IDA PMID:37344587
